Disease: cataract 27
Species: Homo sapiens
Database: Alliance of Genome Resources disease annotations
Description: A cataract that has material basis in mutation in the region 2p12.
Identifier: DOID:0110233
Synonyms: cataract 27 nuclear progressive; Cataract, Congenital, Nuclear Progressive; CCNP; CTRCT27; nuclear progressive cataract
Parent terms: is a genetic disease; is a cataract
Evidence codes: IAGP association of genotype and phenotype

Associated genes (1):
- PAX6 (paired box 6): implicated, IAGP PMID:22393272
